Tle4
Mus musculus, miEAA, NPInter mature

microRNAs (45):
mmu-miR-297a-3p, mmu-miR-17-3p, mmu-miR-30c-1-3p, mmu-miR-142a-3p, mmu-miR-669m-3p, mmu-miR-20a-3p, mmu-miR-33-3p, mmu-miR-1839-3p, mmu-miR-411-3p, mmu-miR-106a-5p, mmu-miR-466e-3p, mmu-miR-467g, mmu-miR-743a-3p, mmu-miR-467a-3p, mmu-miR-30c-2-3p, mmu-miR-1967, mmu-miR-467d-3p, mmu-miR-106b-3p, mmu-miR-466f-3p, mmu-miR-297c-3p, mmu-miR-467e-3p, mmu-miR-145a-3p, mmu-miR-20b-3p, mmu-miR-694, mmu-miR-93-3p,
mmu-miR-137-3p, mmu-miR-294-3p, mmu-miR-466c-3p, mmu-miR-291a-3p, mmu-miR-467b-3p, mmu-miR-466d-3p, mmu-miR-452-3p, mmu-miR-297b-3p, mmu-miR-467f, mmu-miR-6383, mmu-miR-686, mmu-miR-466a-3p, mmu-miR-466b-3p, mmu-miR-410-3p, mmu-miR-362-3p, mmu-miR-302a-3p, mmu-miR-295-3p, mmu-miR-302d-3p, mmu-miR-466f, mmu-miR-302b-3p
